Organism: Caenorhabditis elegans
Source: Gene Ontology annotations
Aspect: biological process
Evidence codes: IBA biological aspect of ancestor

Genes annotated directly (1):
- mtss-1 (Single-stranded DNA-binding protein, mitochondrial): involved in, IBA

GO term: positive regulation of mitochondrial DNA replication
Any process that increases the rate, frequency or extent of the process in which new strands of DNA are synthesized in the mitochondrion.
Identifier: GO:0090297
Parent terms: is a regulation of mitochondrial DNA replication; is a positive regulation of mitochondrial DNA metabolic process; is a positive regulation of DNA-templated DNA replication
Regulates: positively regulates mitochondrial DNA replication
